# BCAP31

Organism: Homo sapiens
Source: miEAA, miRTarBase mature

microRNAs (15):
hsa-miR-4514, hsa-miR-671-5p, hsa-miR-4763-3p, hsa-miR-1205, hsa-miR-4786-3p, hsa-miR-4692, hsa-miR-6893-5p, hsa-miR-6808-5p, hsa-miR-1207-5p, hsa-miR-6511b-5p, hsa-miR-6858-3p, hsa-miR-940, hsa-miR-6811-5p, hsa-miR-346, hsa-miR-29a-3p
